Organism: Candidozyma auris
Source: Gene Ontology annotations
Aspect: biological process
Evidence codes: IEA electronic annotation

Genes annotated directly: acts upstream of or within, IEA (25):
B9J08_000215, B9J08_001354, B9J08_001378, B9J08_001773, B9J08_002580, B9J08_002898, B9J08_003425, B9J08_003545, B9J08_003717, B9J08_003842, B9J08_003862, B9J08_003940, B9J08_004025, B9J08_004340, B9J08_005113, B9J08_005384, CJI97_000142, CJI97_001179, CJI97_002434, CJI97_003618, CJI97_003915, CJI97_003999, CJI97_005318, RPB1, RPB2

Further genes annotated to more specific terms (3):
B9J08_000704, B9J08_001192, GCN5

GO term: transcription initiation at RNA polymerase II promoter
A transcription initiation process that takes place at a RNA polymerase II gene promoter. Messenger RNAs (mRNA) genes, as well as some non-coding RNAs, are transcribed by RNA polymerase II.
Identifier: GO:0006367
Synonyms: transcription initiation from Pol II promoter; transcription initiation from RNA polymerase II promoter
Parent terms: is a DNA-templated transcription initiation; part of transcription by RNA polymerase II
Child terms with annotated genes: transcription initiation-coupled chromatin remodeling (3)
